GO term: neural crest cell differentiation
Species: Gallus gallus
Database: Gene Ontology annotations
Description: The process in which a relatively unspecialized cell acquires specialized features of a neural crest cell.
Identifier: GO:0014033
Parent terms: is a mesenchymal cell differentiation; is a stem cell differentiation
Child terms with annotated genes: neural crest cell development (28); neural crest cell fate commitment (2); cardiac neural crest cell differentiation involved in heart development (3)
Aspect: biological process
Evidence codes: IEA electronic annotation

Genes annotated directly (2):
- FRZB (frizzled related protein): involved in, IEA
- LRP6 (LDL receptor related protein 6): involved in, IEA

Further genes annotated to more specific terms (29):
ANXA6, ATVR1, CDC42, CDH2, CTNNA2, ERBB4, FN1, GFAP, GSC, HAND2, JAG1, KBTBD8, NELL2, NOLC1, NRP1, NRP2, PDCD6, PEF1, PHACTR4, PHOX2B, RADIL, SEMA3A, SEMA3C, SEMA3D, SEMA3F,
SOX10, SOX8, SOX9, TAPT1
